Organism: Mus musculus
Source: Mouse Genome Informatics, Mammalian Phenotype annotations of single-gene genotypes

Genes whose perturbation gives this phenotype (14):
- Spta1 (spectrin alpha, erythrocytic 1): Spta1<sph>/Spta1<sph> PMID:14451913; Spta1<sph-2Bc>/Spta1<sph-2Bc> PMID:6841965; Spta1<ihj>/Spta1<ihj>; 4 more
- Ank1 (ankyrin 1, erythroid): Ank1<nb>/Ank1<nb> PMID:1391963; Ank1<Rbc2>/Ank1<Rbc2> PMID:19179303; Ank1<M1Wlst>/Ank1<M1Wlst> PMID:21193012; 2 more
- Slc4a1 (solute carrier family 4 (anion exchanger), member 1): Slc4a1<tm1Llp>/Slc4a1<tm1Llp> PMID:8808627; Slc4a1<tm1Ahc>/Slc4a1<tm1Ahc> PMID:8841202; Slc4a1<wan>/Slc4a1<wan>; 1 more
- Sptb (spectrin beta, erythrocytic): Sptb<m1Jus>/Sptb<m1Jus>
- Add1 (adducin 1): Add1<tm1Llp>/Add1<tm1Llp> PMID:18723693
- Hbb-b1 (hemoglobin, beta adult major chain): Hbb-b1<MommeD7>/Hbb-b1<+> PMID:23040355; Hbb-b1<Rbc13>/Hbb-b1<+> PMID:23040355
- Trf (transferrin): Trf<hpx>/Trf<hpx> PMID:3681112
- Epb41 (erythrocyte membrane protein band 4.1): Epb41<tm1Cnby>/Epb41<tm1Cnby> PMID:9927493
- Add2 (adducin 2): Add2<tm1Llp>/Add2<tm1Llp> PMID:10485892
- Epb42 (erythrocyte membrane protein band 4.2): Epb42<tm1Llp>/Epb42<tm1Llp> PMID:10359562
- Dmtn (dematin actin binding protein): Dmtn<tm1Ahc>/Dmtn<tm1Ahc> PMID:12011427
- Slc20a1 (solute carrier family 20, member 1): Slc20a1<tm1Lbek>/Slc20a1<tm1Lbek> PMID:20161774
- Prdx2 (peroxiredoxin 2): Prdx2<tm1Yu>/Prdx2<tm1Yu> PMID:12586629
- Bnip3l (BCL2/adenovirus E1B interacting protein 3-like): Bnip3l<tm1Ney>/Bnip3l<tm1Ney> PMID:18048346

Phenotype: spherocytosis
the presence of sphere-shaped erythrocytes in the circulating blood
Identifier: MP:0002812
Parent terms: is a abnormal erythrocyte morphology
